Organism: Homo sapiens
Source: Enrichr library Virus-Host PPI P-HIPSTer 2020
Set type: human proteins that interact, or are predicted to interact, with a virus or viral protein
Resource: http://phipster.org/

Genes (29):
ARHGEF4, ATM, BAG3, BRCA1, CDK2, CSNK2A1, CTNNB1, EGFR, EP300, FN1, GRB2, GSK3B, HSPA4, ITGA4, LILRB1, RAD23B, SFN, SRC, STAT1, STAT3, TERF1, TERF2, TRIB3, YWHAB, YWHAE,
YWHAG, YWHAH, YWHAQ, YWHAZ

Gene set: Mayaro virus excised_polyprotein 1..746
